DG(22:1n9/0:0/20:4n6)
Homo sapiens, Harmonizome dataset HMDB Metabolites of Enzymes

Link: http://www.hmdb.ca/metabolites/HMDB56257
Set type: metabolite
Association: protein-metabolite associations by manual literature curation
Measurement: association by literature curation

Genes (108):
AGK, AKAP13, ARAF, ARHGAP29, ARHGAP45, ARHGEF2, ARHGEF28, AWAT1, AWAT2, BRAF, CDC42BPA, CDC42BPB, CDC42BPG, CDIPT, CDS1, CDS2, CEL, CHPT1, CIT, DAGLA, DAGLB, DEF8, DGAT1, DGAT2, DGAT2L6,
DGKA, DGKB, DGKD, DGKE, DGKG, DGKH, DGKI, DGKK, DGKQ, GAL3ST1, GMIP, KSR1, KSR2, LIPC, LIPE, LIPF, LIPG, LPL, MOGAT1, MOGAT2, MOGAT3, MYO9B, PCYT1A, PGS1, PITPNM1,
PLCB1, PLCB2, PLCB3, PLCB4, PLCD1, PLCD3, PLCD4, PLCE1, PLCG1, PLCG2, PLCH1, PLCH2, PLCZ1, PLEKHM1, PLEKHM3, PLPP1, PLPP2, PLPP3, PNLIP, PNLIPRP1, PNLIPRP2, PNLIPRP3, PNPLA2, PNPLA3, PNPLA4,
PRKCA, PRKCB, PRKCD, PRKCE, PRKCG, PRKCH, PRKCI, PRKCQ, PRKCZ, PRKD1, PRKD2, PRKD3, RAF1, RAPGEF2, RASGRP1, RASGRP2, RASGRP4, RASSF1, ROCK1, ROCK2, SGMS1, SGMS2, SLC27A1, STAC3, TNS2,
TRPC3, TRPC6, TRPC7, UNC13A, UNC13B, UNC13C, VAV2, VAV3
